Organism: Escherichia coli K-12
Source: Gene Ontology annotations
Aspect: biological process
Evidence codes: EXP inferred from experiment

Genes annotated directly (1):
- rnb (RNase II): acts upstream of or within, EXP PMID:8422961

Further genes annotated to more specific terms (1):
cca

GO term: tRNA decay
The chemical reactions and pathways resulting in the breakdown of tRNA, transfer RNA, a class of relatively small RNA molecules responsible for mediating the insertion of amino acids into the sequence of nascent polypeptide chains during protein synthesis.
Identifier: GO:0016078
Synonyms: tRNA breakdown; tRNA catabolic process; tRNA catabolism; tRNA degradation
Parent terms: is a tRNA metabolic process; is a RNA catabolic process
Child terms with annotated genes: tRNA surveillance (1)
